regulation of macrophage differentiation
Macaca mulatta, Gene Ontology annotations

Any process that modulates the frequency, rate or extent of macrophage differentiation.

Identifier: GO:0045649
Parent terms: is a regulation of myeloid leukocyte differentiation
Regulates: regulates macrophage differentiation
Child terms with annotated genes: regulation of microglia differentiation (1); negative regulation of macrophage differentiation (3); positive regulation of macrophage differentiation (9)
Aspect: biological process
Evidence codes: IEA electronic annotation

Genes annotated directly (1):
- QKI (QKI, KH domain containing RNA binding): involved in, IEA

Further genes annotated to more specific terms (12):
- FADD (Fas associated via death domain)
- RIPK1 (receptor interacting serine/threonine kinase 1)
- TAOK3 (TAO kinase 3)
- IL34 (interleukin 34)
- HCLS1 (hematopoietic cell-specific Lyn substrate 1)
- PF4 (platelet factor 4)
- HSF1 (heat shock transcription factor 1)
- TGFB1 (transforming growth factor beta 1)
- CSF1 (colony stimulating factor 1)
- CASP8 (caspase 8)
- C1QC (complement C1q C chain)
- ADIPOQ (adiponectin, C1Q and collagen domain containing)
